Gene list: TG(14:0/24:1(15Z)/20:5(5Z,8Z,11Z,14Z,17Z))
Species: Homo sapiens
Database: Harmonizome dataset HMDB Metabolites of Enzymes
Link: http://www.hmdb.ca/metabolites/HMDB42507
Set type: metabolite
Association: protein-metabolite associations by manual literature curation
Measurement: association by literature curation

Genes (34):
- LIPG (lipase G, endothelial type)
- APOA5 (apolipoprotein A5)
- CEL (carboxyl ester lipase)
- APOA4 (apolipoprotein A4)
- PNLIP (pancreatic lipase)
- CES1 (carboxylesterase 1)
- APOB (apolipoprotein B)
- DGAT2 (diacylglycerol O-acyltransferase 2)
- APOA1 (apolipoprotein A1)
- PNLIPRP2 (pancreatic lipase related protein 2 (gene/pseudogene))
- APOC3 (apolipoprotein C3)
- DGAT1 (diacylglycerol O-acyltransferase 1)
- APOE (apolipoprotein E)
- MOGAT2 (monoacylglycerol O-acyltransferase 2)
- CETP (cholesteryl ester transfer protein)
- SLC27A1 (solute carrier family 27 member 1)
- CD36 (CD36 molecule (CD36 blood group))
- CPT1B (carnitine palmitoyltransferase 1B)
- PNLIPRP1 (pancreatic lipase related protein 1)
- CPT1A (carnitine palmitoyltransferase 1A)
- MTTP (microsomal triglyceride transfer protein)
- MGLL (monoglyceride lipase)
- LIPF (lipase F, gastric type)
- LIPC (lipase C, hepatic type)
- LIPA (lipase A, lysosomal acid type)
- MOGAT1 (monoacylglycerol O-acyltransferase 1)
- CPT2 (carnitine palmitoyltransferase 2)
- LPL (lipoprotein lipase)
- P4HB (prolyl 4-hydroxylase subunit beta)
- LIPE (lipase E, hormone sensitive type)
- MOGAT3 (monoacylglycerol O-acyltransferase 3)
- PNPLA4 (patatin like domain 4, phospholipase and triacylglycerol lipase)
- PNPLA3 (patatin like domain 3, 1-acylglycerol-3-phosphate O-acyltransferase)
- PLB1 (phospholipase B1)
